Phenotype: Self hugging
Species: Homo sapiens
Database: Human Phenotype Ontology gene annotations
Description: Involuntary, tic-like movements consisted of crossing both arms across the chest and tensing the body or clasping the hands and squeezing the arms to the sides. The movements last a few seconds and may occur in series or flurries, generally accompanied by facial grimacing and occasional grunting.
Identifier: HP:0032521
Synonyms: Spasmodic upper-body squeeze
Parent terms: is a Sensory seeking; is a Stereotypic whole-body movements

Genes with this phenotype in their diseases (2):
- RAI1 (retinoic acid induced 1): Smith-Magenis syndrome (OMIM:182290)
- TAF4 (TATA-box binding protein associated factor 4): intellectual developmental disorder, autosomal dominant 73 (OMIM:620450, 1/1)
